Organism: Homo sapiens
Source: Alliance of Genome Resources disease annotations
Evidence codes: IAGP association of genotype and phenotype

Associated genes (1):
- IFT57 (intraflagellar transport 57): implicated, IAGP

Disease: orofaciodigital syndrome XVIII
An orofaciodigital syndrome that is characterized by short stature, brachymesophalangy, pre- and postaxial polysyndactyly, and stocky femoral necks, as well as oral anomalies and dysmorphic facial features that has material basis in homozygous mutation in the IFT57 gene on chromosome 3q13.
Identifier: DOID:0060961
Synonyms: IFT57-related condition; OFD18; OFDS XVIII; Oral-facial-digital syndrome type 18; Oral-facial-digital syndrome, type XVIII; Oral-facial-digital syndrome with short stature and brachymesophalangy
Parent terms: is a autosomal recessive disease; is a orofaciodigital syndrome
